internal carotid artery
Danio rerio, ZFIN single-gene phenotypes, by affected structure or process

Artery that originates as rostral extensions of the dorsal aorta and travels through the hypophyseal fossa into the cranium.  The internal carotid artery splits near the hypothalamus and optic nerve to form  caudal and cranial divisions.

Identifier: ZFA:0005081
Synonyms: cranial carotid artery; ICA
Parent terms: is a anatomical entity; is a artery; part of carotid artery
Child terms with annotated genes: caudal division of the internal carotid artery (3); cranial division of the internal carotid artery (3)
Aspect: zebrafish anatomy

Genes whose perturbation gives this phenotype (2):
- acvrl1 (activin A receptor like type 1): (blood vessel endothelial cell migration process quality) rk8Tg; ubs4Tg + MO3-acvrl1 ZDB-PUB-160612-8; (increased width) pt505Tg + MO3-acvrl1 ZDB-PUB-160612-8; (blood vessel development process quality) pt505Tg + MO3-acvrl1 ZDB-PUB-160612-8; 4 more
- tnnt2a (troponin T type 2a (cardiac)): (blood vessel endothelial cell migration process quality) rk8Tg; ubs4Tg + MO1-tnnt2a ZDB-PUB-160612-8; (increased amount) WT + MO1-tnnt2a ZDB-PUB-240511-6; (decreased amount) WT + MO1-tnnt2a ZDB-PUB-240511-6

Further genes annotated to more specific terms (4):
bmp10, lemd3, pitpnm3, sars1
